# protein localization to microtubule

Organism: Nakaseomyces glabratus CBS 138
Source: Gene Ontology annotations
Aspect: biological process
Evidence codes: IEA electronic annotation

A process in which a protein is transported to, or maintained at, a microtubule.

Genes annotated directly (1):
- CAGL0H09438g: acts upstream of or within, IEA

Identifier: GO:0035372
Synonyms: protein localisation to microtubule
Parent terms: is a protein localization to microtubule cytoskeleton
